# resistance to chemicals: increased (flucytosine)

Organism: Saccharomyces cerevisiae S288C
Source: Saccharomyces Genome Database phenotype annotations

Genes whose perturbation gives this phenotype (14):
- URA2 (bifunctional carbamoylphosphate synthetase/aspartate transcarbamylase): overexpression, classical genetics PMID:24124444
- HAM1 (nucleoside triphosphate pyrophosphohydrolase HAM1): overexpression, classical genetics PMID:24124444
- FCY22 (purine-cytosine permease): null, classical genetics PMID:16845689
- CPA1 (carbamoyl-phosphate synthase (glutamine-hydrolyzing) CPA1): overexpression, classical genetics PMID:24124444
- CPA2 (carbamoyl-phosphate synthase (glutamine-hydrolyzing) CPA2): overexpression, classical genetics PMID:24124444
- IRC23 (Irc23p): overexpression, classical genetics PMID:34482605
- HMS1 (Hms1p): overexpression, classical genetics PMID:24124444
- FCY2 (purine-cytosine permease): unspecified, classical genetics PMID:9335580; null, classical genetics PMID:16845689; null, classical genetics PMID:18832321
- FCY1 (cytosine deaminase): null, classical genetics PMID:18832321
- FUR1 (uracil phosphoribosyltransferase): null, classical genetics PMID:18832321
- FCY21 (purine-cytosine permease): null, classical genetics PMID:16845689
- LOG1 (Log1p): overexpression, classical genetics, overexpression confers weak resistance PMID:24124444
- TLD1 (triglyceride-associated lipolysis regulator TLD1): overexpression, classical genetics PMID:34482605
- SDT1 (nucleotidase): overexpression, classical genetics PMID:11934891

Parent terms: is a resistance to chemicals: increased
